Organism: Homo sapiens
Source: Probes & Drugs

Targets (8):
- CHRNA6 (cholinergic receptor nicotinic alpha 6 subunit): antagonist; cellular pActivity 7.07
- CHRNA4 (cholinergic receptor nicotinic alpha 4 subunit): cellular pActivity 6.18
- DRD4 (dopamine receptor D4): biochemical pActivity 5.89
- SLC6A2 (solute carrier family 6 member 2): biochemical pActivity 4.35
- CHRNB4 (cholinergic receptor nicotinic beta 4 subunit): cellular pActivity 5.59
- CHRNB2 (cholinergic receptor nicotinic beta 2 subunit): cellular pActivity 6.18
- KCNH2 (potassium voltage-gated channel subfamily H member 2): biochemical pActivity 4.78
- CHRNA3 (cholinergic receptor nicotinic alpha 3 subunit): cellular pActivity 5.59

Compound: CVN417
